L-alanine:glyoxylate transaminase activity
Sus scrofa, Gene Ontology annotations

Catalysis of the reaction: L-alanine + glyoxylate = pyruvate + glycine.

Identifier: GO:0008453
Synonyms: alanine-glyoxylate aminotransferase activity; alanine-glyoxylate transaminase activity
Parent terms: is a L-alanine:oxo-acid transaminase activity
Aspect: molecular function
Evidence codes: IBA biological aspect of ancestor; IEA electronic annotation

Genes annotated directly (2):
- AGXT (alanine--glyoxylate aminotransferase): enables, IEA; IBA
- AGXT2 (alanine--glyoxylate aminotransferase 2): enables, IEA; IBA
